peptide serotonyltransferase activity
Rattus norvegicus, Gene Ontology annotations

Catalysis of the reaction: L-glutaminyl-[protein] + serotonin = 5-serotonyl-L-glutamyl-[protein] + NH4+.

Identifier: GO:0120294
Parent terms: is a acyltransferase activity, transferring groups other than amino-acyl groups
Child terms with annotated genes: histone serotonyltransferase activity (1)
Aspect: molecular function
Evidence codes: ISO sequence orthology; ISS sequence or structural similarity

Genes annotated directly (1):
- Tgm2 (transglutaminase 2): enables, ISS; ISO
